# WNK2 (WNK lysine deficient protein kinase 2)

Organism: Homo sapiens
Source: KEA3, prePPI library
Content: binding partners predicted by PrePPI

Interacting proteins (336):
FLT4, PSKH1, EPHA2, OBSCN, GRK6, PSKH2, TRIB1, MAPK3, MAP3K12, STK31, STKLD1, MKNK2, CAMK2D, ILK, MAP2K7, PTPN11, PRKAR1B, PAK1, CAMK1, HIPK2, SQSTM1, PRKAA2, ERBB2, RPS6KA4, MYO3A,
KSR2, MARK3, ALK, PHKG2, CSNK1E, CDC42BPG, PRKAR2A, ESR1, NEK3, STK39, HIPK3, SIRT1, GRK7, TSSK1B, PRKD1, ERBB4, EGFR, RET, STAT3, MAPK12, PRKAA1, YWHAG, PLK5, CDK10, INSR,
CIT, NRK, LIMK2, MELK, NEK9, CDK4, STK4, STK26, CRKL, MAPK1, STRADA, DCLK2, STK32B, MAPK13, GUCY2F, SCYL2, GRK4, SGK1, MAP4K2, MAPK6, NEK11, BRSK2, UBASH3B, SRPK2, MAPK7,
MAP2K4, MAP3K11, AMHR2, ARHGEF37, VAV2, TRIM28, KALRN, PIK3R2, EPHA3, VRK3, MAP4K5, MAP3K7, YES1, USP2, HSP90AA1, MAP3K14, SRC, HSP90AB1, PRKCE, PASK, HUNK, TSSK4, PRKG1, MAP3K21, CDKL1,
BRSK1, MAPK8IP1, PHKG1, FGFR1, STK25, CDK2, SPEG, PAK2, PNCK, MAP3K10, ABL1, PRKACB, ERN2, YWHAQ, MAP2K2, AURKA, SBK1, EPHB4, ATM, KSR1, EPHB1, TSSK2, ABL2, NEDD4L, STAC2,
GRK5, AKT1, PTK2, CDKL5, PLK1, MYLK2, IGF1R, RIPK1, LIMK1, TTBK1, BMPR2, RPS6KA1, PRKG2, ERBB3, CDK5R1, NEK6, EPHB2, WNK1, SNRK, YWHAB, MATK, ARAF, BMX, MAP3K3, KLHL2,
GSK3B, MAP3K6, MAPK4, GUCY2D, CSK, OXSR1, DCLK3, DCLK1, STK40, ITK, NUAK1, AURKC, EPHA10, MAST1, PRKCQ, SIK3, LATS1, TRAF2, PKN3, ARHGEF16, GSK3A, SUMO2, PRKCG, MAPK8IP2, SIK1,
STAT1, MAPK8, RNASEL, SRPK3, CILK1, STK35, TSC22D4, MAP3K15, RIPK3, GRK2, TSSK6, LATS2, STYK1, AKT3, EPHA5, EPHA4, JAK1, MYLK, NYAP1, STK32C, MAP3K9, DAPK3, CAMK2B, VCP, CDK20,
ITSN1, PAK3, YWHAZ, MAP3K13, YWHAH, PLK3, NIM1K, CAMKK2, WNK4, CSNK2A1, ULK1, MAP3K2, NUAK2, PLK4, CAMKV, MINK1, MAP3K19, MAP2K5, LRRK1, NEK8, PSMC3, NTRK1, SIK2, MAST4, ULK4,
MAP3K8, WNK3, SFN, TRIB2, NRBP1, EPHA8, WNK2, EPS8L3, PIK3R4, PTK6, CDKL2, JAK3, SORBS3, CDK3, KLHL3, PRKACA, ASB10, PKN2, CAMKK1, INSRR, IKBKE, NRBP2, RPS6KA5, PRKCA, CASKIN1,
SOCS1, FYN, FSD2, PAK5, MARK4, EPHB3, TGFBR1, UBE2I, PRKACG, CAMK2A, CDK16, MAP2K1, MYLK3, PRKD2, AKT2, MARK1, GRK1, MIB2, MAPK15, PAK6, GRB7, LYN, MAP4K1, VHL, CDKL3,
EPHA7, MAP3K5, PRKD3, GRB2, SOCS3, TNK2, LMTK1, RPS6KA3, MARK2, PRKCD, RPS6KA6, NEK10, PTK2B, ATXN1, IRAK1, HIPK4, STK11, RIPK2, BUB1B, SGK2, PBK, FGR, RPS6KB2, MAP3K4, MASTL,
MNMIP1, TNK1, MAST3, PAK4, ACVR1B, NEK4, ABI1, IRAK2, PRKCB, MOS, MAPK11, YWHAE, RPS6KB1, MAK, MAST2, NTRK3, LCK, PKN1, PDPK1, EPHA6, RPS6KA2, PKM, DYRK1B, APP, ULK2,
STK36, TRIB3, FLNA, PRKCZ, TESK1, PRKCI, NEK5, CAMK1D, CDK18, FGFR2, ESS2
